# endopeptidase activator activity

Organism: Homo sapiens
Source: Harmonizome dataset GO Molecular Function Annotations 2023
Set type: molecular function
Association: gene-molecular function associations from curated gene annotations
Measurement: association by literature curation

Increases the activity of an endopeptidase, any enzyme that hydrolyzes nonterminal peptide bonds in polypeptides. (Gene Ontology, GO_0061133)

Genes (15):
ADRM1, NLRP3, PSME2, PSME3, AIM2, CARD8, APH1A, PSMD14, NLRP1, VSIR, PSENEN, CASP1, PSME1, APH1B, NLRC4

Link: http://amigo.geneontology.org/amigo/term/GO:0061133
